Structure: subregion EVM of AMMC zone E
Species: Drosophila melanogaster
Database: Alliance of Genome Resources curated wild-type expression
Description: Subregion of AMMC zone E. This is a ventral branch from bundle EA that is rich in the presynapses of Johnston organ neurons. It gives off a mid-length posterior protrusion (subregion EVP).
Identifier: FBbt:00047909
Synonyms: antennal mechanosensory and motor center subarea EVM; bundle E ventromedial; Johnston organ neuron bundle EVM; JON bundle EVM; JON-EVM bundle; primary auditory center subarea EVM
Parent terms: is a synaptic neuropil subdomain; part of antennal mechanosensory and motor center zone E

Genes expressed here (1):
- Ugt36D1 (UDP-glycosyltransferase family 36 member D1): (adult stage, in situ reporter)
